PD047613
Homo sapiens, Probes & Drugs

Targets (15):
- HTR1A (5-hydroxytryptamine receptor 1A): biochemical pActivity 6.28
- HTR1B (5-hydroxytryptamine receptor 1B): biochemical pActivity 6.28
- HTR1D (5-hydroxytryptamine receptor 1D): biochemical pActivity 6.28
- HTR1F (5-hydroxytryptamine receptor 1F): biochemical pActivity 6.28
- HTR2A (5-hydroxytryptamine receptor 2A): biochemical pActivity 6.28
- HTR2B (5-hydroxytryptamine receptor 2B): biochemical pActivity 6.28
- HTR2C (5-hydroxytryptamine receptor 2C): biochemical pActivity 6.28
- HTR3A (5-hydroxytryptamine receptor 3A): biochemical pActivity 6.28
- HTR3B (5-hydroxytryptamine receptor 3B): biochemical pActivity 6.28
- HTR4 (5-hydroxytryptamine receptor 4): biochemical pActivity 6.28
- HTR5A (5-hydroxytryptamine receptor 5A): biochemical pActivity 6.28
- HTR5BP (5-hydroxytryptamine receptor 5B, pseudogene): biochemical pActivity 6.28
- HTR6 (5-hydroxytryptamine receptor 6): biochemical pActivity 6.28
- HTR7 (5-hydroxytryptamine receptor 7): biochemical pActivity 6.28
- MAOA (monoamine oxidase A): biochemical pActivity 6.4
